# Hutchinson's Melanotic Freckle

Organism: Homo sapiens
Source: DisGeNET, all sources
Class: Neoplastic Process

Score below 0.1, mostly text-mined (8):
CD274, BRAF, ERBB3, MLH1, MSH2, NPY, PRAME, MARCHF1

UMLS: C0149722
